Inga vera: curated Gene Ontology annotations
Source: UniProt-GOA
Evidence codes: IDA direct assay

defense response to Gram-negative bacterium (biological process, GO:0050829)
- C0HKQ3 (Kunitz-type trypsin inhibitor IVTI): involved in, IDA in interaction with taxon 562

defense response to fungus (biological process, GO:0050832)
- C0HKQ3: involved in, IDA in interaction with taxon 45529

negative regulation of endopeptidase activity (biological process, GO:0010951)
- C0HKQ3: involved in, IDA

serine-type endopeptidase inhibitor activity (molecular function, GO:0004867)
- C0HKQ3: enables, IDA
